acanthosis
Mus musculus (genes given as human orthologs), Harmonizome dataset MPO Gene-Phenotype Associations

Link: http://www.informatics.jax.org/searches/Phat.cgi?id=MP:0001874
Set type: phenotype
Association: gene-phenotype associations from phenotyping studies of knockout mice
Measurement: association by various assays depending on phenotype

Genes (33):
ERCC3, FLG, NFKBIZ, MTA2, SHARPIN, CDSN, UROS, STAT6, KRT10, DSG4, TP63, CTSV, AHR, KRT1, IL36RN, ST14, PSTPIP2, ERCC2, FGFR2, HR, RELB, IL22, SCD, SPINK5, TMEM79,
ITGB2, LAMC2, PKP3, TTC7A, XPA, NFKBIA, KRT9, B4GALT1
